Disease: Infant Overweight
Species: Homo sapiens
Database: DisGeNET, curated associations
UMLS: C4704955
Class: Finding

Associated genes (4):
- APOA1 (apolipoprotein A1): score 0.30; CTD; 1 papers
- CETP (cholesteryl ester transfer protein): score 0.30; CTD; 1 papers
- FTO (FTO alpha-ketoglutarate dependent dioxygenase): score 0.30; CTD; 1 papers
- APOA5 (apolipoprotein A5): score 0.30; CTD; 1 papers
